MDH2
Homo sapiens, miEAA, NPInter mature

microRNAs (24):
- hsa-miR-3119
- hsa-miR-519d-3p
- hsa-miR-147b-3p
- hsa-miR-551b-3p
- hsa-miR-93-3p
- hsa-miR-3163
- hsa-miR-20b-3p
- hsa-miR-330-3p
- hsa-miR-3188
- hsa-miR-425-5p
- hsa-miR-27b-3p
- hsa-miR-106a-3p
- hsa-miR-106b-3p
- hsa-miR-1272
- hsa-miR-492
- hsa-miR-615-3p
- hsa-miR-3154
- hsa-miR-193b-3p
- hsa-miR-380-3p
- hsa-miR-1972
- hsa-miR-526b-3p
- hsa-miR-144-3p
- hsa-miR-190a-5p
- hsa-miR-488-3p
